# PAMIDRONIC ACID

Organism: Homo sapiens
Source: Probes & Drugs

Targets (9):
- CASP9 (caspase 9): activator
- HPRT1 (hypoxanthine phosphoribosyltransferase 1): biochemical pActivity 4.3
- PDE4D (phosphodiesterase 4D): biochemical pActivity 4.58
- CASP3 (caspase 3): activator
- PDE3A (phosphodiesterase 3A): biochemical pActivity 5.72
- LMNA (lamin A/C): biochemical pActivity 4.7
- GGPS1 (geranylgeranyl diphosphate synthase 1): inhibitor
- ADRB3 (adrenoceptor beta 3): biochemical pActivity 4.5
- FDPS (farnesyl diphosphate synthase): inhibitor; biochemical pActivity 6.7; drug target
